Organism: Bos taurus
Source: Gene Ontology annotations
Aspect: cellular component
Evidence codes: IBA biological aspect of ancestor; IEA electronic annotation

Genes annotated directly (2):
- HPS1 (HPS1 biogenesis of lysosomal organelles complex 3 subunit 1): part of, IBA
- HPS4 (HPS4 biogenesis of lysosomal organelles complex 3 subunit 2): part of, IEA

GO term: BLOC-3 complex
A protein complex required for the biogenesis of specialized organelles of the endosomal-lysosomal system, such as melanosomes and platelet dense granules. The human complex contains the Hps1 and Hps4 proteins.
Identifier: GO:0031085
Parent terms: is a BLOC complex
